Organism: Xenopus laevis
Source: Alliance of Genome Resources disease annotations
Evidence codes: IEA electronic annotation

Associated genes (2):
- col2a1.L (collagen, type II, alpha 1 L homeolog): implicated via orthology, IEA based on COL2A1 (Hsa)
- col2a1.S (collagen, type II, alpha 1 S homeolog): implicated via orthology, IEA based on COL2A1 (Hsa)

Disease: spondyloepiphyseal dysplasia congenita
A spondyloepiphyseal dysplasia characterized by disproportionate short stature (short trunk), abnormal epiphyses, and flattened vertebral bodies that has material basis in heterozygous mutation in the COL2A1 gene on chromosome 12q13.11.
Identifier: DOID:14789
Synonyms: SEDC; SED congenita; SED, congenital type; Spondyloepiphyseal dysplasia, congenital type; SPONDYLOEPIPHYSEAL DYSPLASIA TARDA, X-LINKED; SEDT
Parent terms: is a autosomal dominant disease; is a spondyloepiphyseal dysplasia
